Organism: Caenorhabditis elegans
Source: WormBase phenotype annotations
Further genes annotated only to more specific terms: 3554

Genes whose perturbation gives this phenotype (66):
- pha-4 (Defective pharyngeal development protein 4): (RNAi) WBPaper00046728
- mdt-15 (Mediator of RNA polymerase II transcription subunit 15): (RNAi) WBPaper00027707
- lin-38 (C2H2-type domain-containing protein): (allele) WB:WBVar00089724
- spin-2 (Major facilitator superfamily (MFS) profile domain-containing protein): (allele) WBPaper00058991
- elt-3 (Transcription factor elt-3): (RNAi) WBPaper00044281
- pept-1 (Peptide transporter family 1): (allele) WBPaper00035322
- dhgd-1 (D-2-hydroxyglutarate dehydrogenase, mitochondrial): (allele) WBPaper00045503
- mir-37 (ncRNA): (allele) WBPaper00045503; (allele) WBPaper00056331
- ubl-5 (Ubiquitin-like protein 5): (RNAi) WBPaper00027723
- Y62F5A.9 (uncharacterized protein): (allele) WBPaper00045503; (allele) WBPaper00056331
- ama-1 (DNA-directed RNA polymerase II subunit RPB1): (allele) WBPaper00001073; (allele) WBPaper00001354
- nhr-27 (Nuclear hormone receptor family member nhr-27): (RNAi) WBPaper00044281
- mir-40 (ncRNA): (allele) WBPaper00045503; (allele) WBPaper00056331
- lin-35 (Retinoblastoma-like protein homolog lin-35): (allele) WB:WBVar00089462; (allele) WB:WBVar00089719
- fah-1 (Fumarylacetoacetase): (RNAi) WBPaper00036083
- ifg-1 (MIF4G domain-containing protein): (RNAi) WBPaper00029007; (RNAi) WBPaper00033085
- ddo-2 (D-aspartate oxidase 2): (allele) WBPaper00040844
- sbp-1 (Processed sterol regulatory element binding protein sbp-1): (RNAi) WBPaper00027707
- ddo-1 (D-aspartate oxidase 1;FAD dependent oxidoreductase domain-containing protein): (allele) WBPaper00040844
- drh-3 (Helicase ATP-binding domain-containing protein): (allele) WBPaper00035262
- hars-1 (Histidine--tRNA ligase): (RNAi) WBPaper00038291
- mir-36 (ncRNA): (allele) WBPaper00045503; (allele) WBPaper00056331
- osm-1 (Intraflagellar transport protein osm-1): (allele) WBPaper00000082
- cav-1 (Caveolin;Caveolin-1): (allele) WBPaper00042308
- rsks-1 (Ribosomal protein S6 kinase beta): (allele) WBPaper00029007; (RNAi) WBPaper00029007
- atp-3 (Oligomycin sensitivity conferral protein): (RNAi) WBPaper00061870
- thn-1 (Pathogenesis-related protein 5-like): (RNAi) WBPaper00030811
- npr-4 (G-protein coupled receptors family 1 profile domain-containing protein): (allele) WB:WBVar00250747
- rars-1 (putative arginine--tRNA ligase, cytoplasmic): (allele) WBPaper00032521
- mir-35 (ncRNA): (allele) WBPaper00045503; (allele) WBPaper00056331
- sna-1 (Small Nuclear RNA (snRNA) Associated protein): (RNAi) WBPaper00029092
- Y62F5A.16 (ncRNA): (allele) WBPaper00056331
- mir-38 (ncRNA): (allele) WBPaper00045503; (allele) WBPaper00056331
- Y23H5A.12: (allele) WB:WBVar01474484
- hda-3 (Histone deacetylase): (allele) WB:WBVar00250368
- hrpa-1 (Heterogeneous nuclear ribonucleoprotein A1): (RNAi) WBPaper00003988
- fat-7 (Delta(9)-fatty-acid desaturase fat-7): (RNAi) WBPaper00027707
- sup-9 (Two pore potassium channel protein sup-9): (allele) WB:WBVar00090210
- rsp-6 (putative splicing factor, arginine/serine-rich 6): (allele) WB:WBVar00249415
- Y62F5A.15 (ncRNA): (allele) WBPaper00045503; (allele) WBPaper00056331
- eat-3 (Dynamin-like GTPase OPA1, mitochondrial): (allele) WBPaper00001709
- prg-1 (Piwi-like protein 1): (RNAi) WBPaper00003335
- fat-6 (Delta(9)-fatty-acid desaturase fat-6): (RNAi) WBPaper00027707
- rrf-3 (RNA-directed RNA polymerase): (allele) WBPaper00035246
- Y62F5A.14 (ncRNA): (allele) WBPaper00045503; (allele) WBPaper00056331
- dcaf-13 (DDB1- and CUL4-associated factor 13): (RNAi) WBPaper00064511
- zyg-5: (allele) WB:WBVar00000358
- cyp-13A4 (Putative cytochrome P450 CYP13A4): (RNAi) WBPaper00030811
- spe-6 (Serine/threonine-protein kinase spe-6): (allele) WB:WBVar00087810; (allele) WB:WBVar00087811; (allele) WB:WBVar00087812; 16 more
- age-2: (allele) WBPaper00003496
- tiar-1 (Cytotoxic granule-associated RNA binding protein tiar-1;RRM domain-containing protein): (allele) WBPaper00044006
- mir-41 (ncRNA): (allele) WBPaper00045503; (allele) WBPaper00056331
- rpn-10 (26S proteasome non-ATPase regulatory subunit 4): (allele) WBPaper00028730
- egl-45 (Eukaryotic translation initiation factor 3 subunit A): (allele) WB:WBVar00089875
- dyn-1 (Dynamin): (allele) WBPaper00002892
- hsf-1 (Heat shock transcription factor hsf-1): (RNAi) WBPaper00006111
- C02C6.16: (allele) WBPaper00002892
- spe-47 (Major sperm protein): (allele) WB:WBVar01474484
- acdh-10 (putative medium-chain specific acyl-CoA dehydrogenase 10, mitochondrial): (allele) WB:WBVar00296452
- impt-1 (Protein IMPACT homolog): (allele) WBPaper00050240
- eaf-1 (Ell-associated factor Eaf): (allele) WBPaper00040146
- vang-1 (Vang-like protein): (allele) WBPaper00040810
- nol-6 (Nucleolar protein 6): (RNAi) WBPaper00035215
- mir-39 (ncRNA): (allele) WBPaper00045503; (allele) WBPaper00056331
- ndk-1 (Nucleoside diphosphate kinase): (RNAi) WBPaper00043986
- T13F2.16: (allele) WBPaper00042308

Phenotype: fertility reduced
Animals exhibit a reduction in the production of new individuals that contain some portion of their genetic material inherited from that organism as a result of defective gametes.
Identifier: WBPhenotype:0001384
Parent terms: is a fertility phenotype
Child terms with annotated genes: sterile (3580); male fertility reduced (53); sperm fertility defective (21)
